Set: PMC6293073-LSA-2018-00153 TableS3.xlsx-C KD Tr 4 Genes-66 Genes Upregulated Upon Knockdown Of Tr 4 AR
Species: Homo sapiens
Database: Enrichr library Rummagene transcription factors
Study: PMC6293073
Set type: gene sets mined from supplementary tables of open-access papers
Resource: https://rummagene.com/

Genes (185):
ABCC1, ACSL4, ACVR2A, AFF2, ALOX5AP, ANKRD26, ANKRD28, ANXA1, APH1A, APMAP, ARHGEF6, ARL5B, ARRDC4, ATP5MJ, ATP6V1A, B3GALT2, BLOC1S6, CA5B, CABP5, CALU, CARNMT1, CATSPERB, CAV2, CAVIN1, CCNY,
CCRL2, CD151, CD44, CD53, CDYL2, CFAP210, CILK1, CLEC12A, COBLL1, CPA3, CPQ, CYSLTR1, DENND11, DERA, DPP4, DYNLT3, DYNLT5, EEIG1, EGFL6, EIF5A2, EPB42, EPS15, ERMP1, EVI2B, EXTL2,
F11R, FAM171A2, FAT4, FAXDC2, FBXO40, GALNT2, GAPT, GLCE, GLIPR1, GMFB, GPR155, GPR65, GSAP, HDC, HIF1AN, HPGDS, IFITM1, IFITM3, IL18R1, IL1RAP, INPP5D, IPCEF1, IREB2, ITGA4, KCNE1,
KEL, KITLG, KLF12, KLHDC10, KPNA3, LAMP5, LAT2, LAX1, LGALS12, LITAF, LOX, LPCAT2, MACC1, MAP3K1, MAPK6, MICAL2, MMP1, MORC1, MPP7, MPPED2, MRTFB, MS4A2, MT1X, MT2A, MYL12A,
MYL12B, MYL9, NABP1, NDN, NIPSNAP3A, NIPSNAP3B, NKAIN2, NME8, NUFIP2, PALS1, PAPPA, PAPSS2, PAQR5, PDE3B, PGD, PIGN, PIK3C2B, PIK3CB, PLA2G12A, PLD1, PLEKHA7, PLXND1, PPP3CA, PRKG1, PROM1,
PRRC2C, PSAP, PTPN11, PYROXD1, RALB, RBMS3, RCAN1, RHOBTB3, RINT1, RPS6KA5, RRP1B, RUNX1T1, S100A4, SCARB1, SECISBP2, SERINC1, SERPINB9, SERPINI1, SESN3, SIRPA, SLC17A7, SLC26A2, SLC30A9, SLC35D1, SORL1,
SPCS3, SPTA1, SPX, SSH2, STK17B, SWAP70, TARBP1, TBL1X, TBL1Y, TCEA1, TCP11L1, TGIF1, TIMM8A, TMEM63B, TMEM9B, TMTC3, TNFSF10, TNFSF13B, TNNT2, TRAF5, TRPS1, TSPAN5, UCP2, UHMK1, UXS1,
VAT1, VDR, VEPH1, VMA21, VNN1, VWA5A, YES1, YWHAB, ZNF521, ZNF711
